Organism: Homo sapiens
Source: Harmonizome dataset GO Biological Process Annotations 2015
Set type: biological process

Genes (33):
AURKB, AURKC, CDC25B, CDC42, CDC6, CENPV, CIT, CSPP1, CUL3, CXCR5, DRD2, DRD3, ECT2, GIPC1, IGF1R, KIF14, KIF23, KIF3B, MAP10, MRGPRX2, OR1A2, OR2A4, PKN2, PKP4, PRKCE,
RACGAP1, RHOA, RXFP3, SPAST, SSTR5, SVIL, TAS1R2, TAS2R13

Gene list: positive regulation of cytokinesis
Any process that activates or increases the frequency, rate or extent of the division of the cytoplasm of a cell, and its separation into two daughter cells. (Gene Ontology, GO_0032467)
Link: http://amigo.geneontology.org/amigo/term/GO:0032467
